Organism: Drosophila melanogaster
Source: FlyEnrichr library GO Biological Process 2018
Set type: genes annotated to a Gene Ontology biological process

Genes (24):
acj6, Bap55, brm, Chi, comm, ct, D, dom, drl, E(Pc), fra, HDAC1, meigo, NetA, NetB, pros, robo1, Sema2a, Sema2b, Snr1, sqz, Toll-6, tup, Wnt5

Gene set: dendrite guidance (GO:0070983)
